s6
Homo sapiens, Harmonizome dataset Phosphosite Textmining Biological Term Annotations

Set type: biological term
Association: protein-biological term associations by occurrence of biological term in abstracts of publications describing phosphosite on protein
Measurement: association by text-mining

Genes (149):
- PPARGC1A (PPARG coactivator 1 alpha)
- RPS6KA3 (ribosomal protein S6 kinase A3)
- ELK1 (ETS transcription factor ELK1)
- NRGN (neurogranin)
- PPP1R12A (protein phosphatase 1 regulatory subunit 12A)
- H2AX (H2A.X variant histone)
- VIM (vimentin)
- AKT1 (AKT serine/threonine kinase 1)
- STAT3 (signal transducer and activator of transcription 3)
- RPS6KA4 (ribosomal protein S6 kinase A4)
- STAT1 (signal transducer and activator of transcription 1)
- BAD (BCL2 associated agonist of cell death)
- APAF1 (apoptotic peptidase activating factor 1)
- CAD (carbamoyl-phosphate synthetase 2, aspartate transcarbamylase, and dihydroorotase)
- EIF4B (eukaryotic translation initiation factor 4B)
- FOXO1 (forkhead box O1)
- AKT1S1 (AKT1 substrate 1)
- H3-3B (H3.3 histone B)
- METTL1 (methyltransferase 1, tRNA methylguanosine)
- FOXO3 (forkhead box O3)
- RPS6KB1 (ribosomal protein S6 kinase B1)
- PFKFB2 (6-phosphofructo-2-kinase/fructose-2,6-biphosphatase 2)
- GAP43 (growth associated protein 43)
- MITF (melanocyte inducing transcription factor)
- RPS6KB2 (ribosomal protein S6 kinase B2)
- KCNK9 (potassium two pore domain channel subfamily K member 9)
- PPP1R1B (protein phosphatase 1 regulatory inhibitor subunit 1B)
- WNK1 (WNK lysine deficient protein kinase 1)
- PRKAA1 (protein kinase AMP-activated catalytic subunit alpha 1)
- EGFR (epidermal growth factor receptor)
- RB1 (RB transcriptional corepressor 1)
- EIF4G1 (eukaryotic translation initiation factor 4 gamma 1)
- NR3C1 (nuclear receptor subfamily 3 group C member 1)
- AGTR1 (angiotensin II receptor type 1)
- PRKCE (protein kinase C epsilon)
- EIF2B5 (eukaryotic translation initiation factor 2B subunit epsilon)
- HRAS (HRas proto-oncogene, GTPase)
- FLT3 (fms related receptor tyrosine kinase 3)
- SGK1 (serum/glucocorticoid regulated kinase 1)
- SLC9A3 (solute carrier family 9 member A3)
- RPS6KA6 (ribosomal protein S6 kinase A6)
- KRT18 (keratin 18)
- MAPK7 (mitogen-activated protein kinase 7)
- PRKCD (protein kinase C delta)
- SLC9A1 (solute carrier family 9 member A1)
- MEF2A (myocyte enhancer factor 2A)
- CARHSP1 (calcium regulated heat stable protein 1)
- TSC2 (TSC complex subunit 2)
- PLA2G4A (phospholipase A2 group IVA)
- MAPK1 (mitogen-activated protein kinase 1)
- EIF4EBP1 (eukaryotic translation initiation factor 4E binding protein 1)
- JAK2 (Janus kinase 2)
- MAP2K1 (mitogen-activated protein kinase kinase 1)
- EEF2 (eukaryotic translation elongation factor 2)
- EIF4E (eukaryotic translation initiation factor 4E)
- KCND3 (potassium voltage-gated channel subfamily D member 3)
- CDK1 (cyclin dependent kinase 1)
- PRKCZ (protein kinase C zeta)
- RBL2 (RB transcriptional corepressor like 2)
- PIKFYVE (phosphoinositide kinase, FYVE-type zinc finger containing)
- CIC (capicua transcriptional repressor)
- ESR1 (estrogen receptor 1)
- DEPTOR (DEP domain containing MTOR interacting protein)
- NR4A1 (nuclear receptor subfamily 4 group A member 1)
- POLDIP3 (DNA polymerase delta interacting protein 3)
- LEPR (leptin receptor)
- TP53 (tumor protein p53)
- PPP1R9A (protein phosphatase 1 regulatory subunit 9A)
- MAPK14 (mitogen-activated protein kinase 14)
- TBC1D4 (TBC1 domain family member 4)
- PRKCA (protein kinase C alpha)
- AR (androgen receptor)
- URI1 (URI1 prefoldin like chaperone)
- STK11 (serine/threonine kinase 11)
- CCT2 (chaperonin containing TCP1 subunit 2)
- DAPK1 (death associated protein kinase 1)
- GMFB (glia maturation factor beta)
- GAB2 (GRB2 associated binding protein 2)
- TIAM1 (TIAM Rac1 associated GEF 1)
- CDK7 (cyclin dependent kinase 7)
- CREB1 (cAMP responsive element binding protein 1)
- DLC1 (DLC1 Rho GTPase activating protein)
- MAP3K7 (mitogen-activated protein kinase kinase kinase 7)
- FLNA (filamin A)
- FOS (Fos proto-oncogene, AP-1 transcription factor subunit)
- H2BC3 (H2B clustered histone 3)
- CDKN1B (cyclin dependent kinase inhibitor 1B)
- NR1I2 (nuclear receptor subfamily 1 group I member 2)
- KCNQ1 (potassium voltage-gated channel subfamily Q member 1)
- GSK3B (glycogen synthase kinase 3 beta)
- GRIN1 (glutamate ionotropic receptor NMDA type subunit 1)
- DDR1 (discoidin domain receptor tyrosine kinase 1)
- PLD1 (phospholipase D1)
- ACACA (acetyl-CoA carboxylase alpha)
- H3-3A (H3.3 histone A)
- SOS1 (SOS Ras/Rac guanine nucleotide exchange factor 1)
- RELA (RELA proto-oncogene, NF-kB subunit)
- GSK3A (glycogen synthase kinase 3 alpha)
- RALGAPA2 (Ral GTPase activating protein catalytic subunit alpha 2)
- H3C1 (H3 clustered histone 1)
- ETV1 (ETS variant transcription factor 1)
- MAPT (microtubule associated protein tau)
- SMAD3 (SMAD family member 3)
- TNNI3 (troponin I3, cardiac type)
- EIF2S1 (eukaryotic translation initiation factor 2 subunit alpha)
- EEF2K (eukaryotic elongation factor 2 kinase)
- YBX1 (Y-box binding protein 1)
- MAPK3 (mitogen-activated protein kinase 3)
- CASP8 (caspase 8)
- PDPK1 (3-phosphoinositide dependent protein kinase 1)
- NOS1 (nitric oxide synthase 1)
- PLD2 (phospholipase D2)
- MTOR (mechanistic target of rapamycin kinase)
- NFKBIA (NFKB inhibitor alpha)
- IRS1 (insulin receptor substrate 1)
- KCNK3 (potassium two pore domain channel subfamily K member 3)
- NFATC4 (nuclear factor of activated T cells 4)
- HTR2A (5-hydroxytryptamine receptor 2A)
- CHUK (component of inhibitor of nuclear factor kappa B kinase complex)
- MYBPC3 (myosin binding protein C3)
- HSPB1 (heat shock protein family B (small) member 1)
- EZR (ezrin)
- MXD1 (MAX dimerization protein 1)
- PPP1R3A (protein phosphatase 1 regulatory subunit 3A)
- BSN (bassoon presynaptic cytomatrix protein)
- VASP (vasodilator stimulated phosphoprotein)
- NCBP1 (nuclear cap binding protein subunit 1)
- CEBPB (CCAAT enhancer binding protein beta)
- GRIA1 (glutamate ionotropic receptor AMPA type subunit 1)
- RPTOR (regulatory associated protein of MTOR complex 1)
- OSTF1 (osteoclast stimulating factor 1)
- SRC (SRC proto-oncogene, non-receptor tyrosine kinase)
- IKBKB (inhibitor of nuclear factor kappa B kinase subunit beta)
- CREM (cAMP responsive element modulator)
- RPS6KA1 (ribosomal protein S6 kinase A1)
- MSN (moesin)
- INSR (insulin receptor)
- RPS6 (ribosomal protein S6)
- STK38 (serine/threonine kinase 38)
- L1CAM (L1 cell adhesion molecule)
- MDM2 (MDM2 proto-oncogene)
- RICTOR (RPTOR independent companion of MTOR complex 2)
- TBC1D1 (TBC1 domain family member 1)
- RPS6KA5 (ribosomal protein S6 kinase A5)
- STAT5A (signal transducer and activator of transcription 5A)
- SRF (serum response factor)
- NDRG1 (N-myc downstream regulated 1)
- NTRK2 (neurotrophic receptor tyrosine kinase 2)
- SMAD2 (SMAD family member 2)
